Gene set: epidermis development (GO:0008544)
Species: Drosophila melanogaster
Database: FlyEnrichr library GO Biological Process GeneRIF
Set type: genes linked to the term through PubMed papers that mention both

Genes (15):
bsk, Desat1, dpp, ds, Egfr, ey, eya, hop, ovo, rk, scaf, sd, SoxN, Stat92E, yki
